Relations of Homo sapiens DAB1 in MSigDB transcription factor motif sets, through Pathway Commons

DAB1 has its expression controlled by ATP12A; CEBPD; EBF2; FOXO4; GATA1; GATA3; PBX1; POU2F1; RUNX1; SRY; TFAP2C; TFCP2; TFDP1; VSX1; ZIC2.